Phenotype: spermatozoa retro location defective
Species: Caenorhabditis elegans
Database: WormBase phenotype annotations
Description: Spermatozoa do not crawl back into the spermatheca after being swept into the uterus by passing oocytes.
Identifier: WBPhenotype:0001720
Parent terms: is a hermaphrodite sperm fertilization defective; is a fertilization defective hermaphrodite

Genes whose perturbation gives this phenotype (11):
- C17D12.19: (allele) WBPaper00001075
- fer-7: (allele) WBPaper00000495
- spe-13: (allele) WBPaper00001075
- fat-3 (Delta(6)-fatty-acid desaturase fat-3;Fatty acid desaturase domain-containing protein): (allele) WBPaper00028527
- fer-6: (allele) WBPaper00000495
- rme-2 (EGF-like domain-containing protein): (allele) WBPaper00028527
- spe-9 (Sperm transmembrane protein 9): (allele) WBPaper00001075
- eri-3 (Reverse transcriptase domain-containing protein): (allele) WBPaper00000495
- fer-1 (C2 domain-containing protein;Sperm vesicle fusion protein fer-1): (allele) WBPaper00000495
- mib-1 (RING-type domain-containing protein): (allele) WBPaper00000495
- fat-2 (Delta(12) fatty acid desaturase fat-2;Fatty acid desaturase): (allele) WBPaper00028527
